Organism: Mus musculus
Source: Alliance of Genome Resources curated wild-type expression
Aspect: anatomical structure

Genes expressed here (1):
- Tmsb4x (thymosin, beta 4, X chromosome): (TS16, RNA in situ) PMID:14516662

Structure: right auricular region endocardial lining
Identifier: EMAPA:16825
Parent terms: is a common atrial chamber endocardial lining; is a common atrial chamber auricular region endocardial lining; part of right auricular region
